Organism: Homo sapiens
Source: Enrichr library Virus-Host PPI P-HIPSTer 2020
Set type: human proteins that interact, or are predicted to interact, with a virus or viral protein
Resource: http://phipster.org/

Genes (43):
ADRB2, ARHGEF4, BRCA1, CD8A, CSNK2A1, DPPA5, EGFR, ELAVL1, ESR1, EZR, FN1, GRB2, HNRNPK, HNRNPR, MSN, PCBP1, PCBP2, PFAS, PSMB5, RAD23B, SFN, SMAD3, SPINK6, SQSTM1, SRC,
SREK1, STAT3, SUMO1, SUMO2, TP53, TRIM28, UBC, UBD, UNG, VARS1, VCAM1, YWHAB, YWHAE, YWHAG, YWHAH, YWHAQ, YWHAZ, ZNF883

Gene list: Human papillomavirus 173 E7
